ATF6B (activating transcription factor 6 beta)
Homo sapiens, ChEA3 tissue library, brain

Content: genes co-expressed with the factor in samples of this tissue

Co-expressed genes (300):
PRRC2A PRKCSH LENG8 NLGN2 PLXNB2 UBA1 ZSWIM8 MGRN1 ACADVL HDAC10 AGRN ANAPC2 ATN1 NUMA1 ARHGEF1 TIMP2 MEGF8 INTS1 LTBP3 RAI1 SELENON ADCY6 ARHGAP33 TNPO2 NRBP2
PLXNB1 SLC9A3 MAN2C1 DMPK PLD3 POLR2A SCAF1 BSG SPEG NPIPA1 IDUA PRRC2B WDR6 SNRNP70 TTYH3 RUSF1 CIC SGSM2 ARFGAP1 TMEM132A SLC44A2 GIGYF1 TMEM259 SREBF2 ADAMTS10
GGT7 B4GALNT4 CLIP2 TMEM94 TESK1 RAVER1 MAZ SDC3 ZC3H7B TUBGCP6 PLEC CPSF1 SCARF2 LLGL1 OGFR NUCB1 ACAP3 GPSM1 IRF2BP1 ZMIZ2 EXOC7 NCOR2 H1-0 TSSK5P DDX17
GDI1 LRCH4 CACNG7 LRP1 PKD1P1 SYNGAP1 PHLDB1 MAN1B1 MLLT6 AP1G2 APC2 CCNL2 CELSR2 PBXIP1 PACS1 GRIK5 CHPF RP11-958N24.1 ADD1 NFE2L1 SLC35E2B PITPNM1 PCDHGC3 PKD1P6 SYMPK
PSAP PNPLA6 CAPN1 TMEM63B GNB1 MT-ND5 BAG6 CADM4 MYO9B SIN3B NPEPL1 CC2D1A WASH5P ATG2A SUN1 LAMB2 ARHGDIA CCDC78 MAN2B1 AP2A1 OBSL1 NISCH RAB11B DDR1 SBF1
GNAS GRINA CALCOCO1 RGL2 TBC1D17 TAF1C PLEKHG5 MTSS2 GANAB MROH1 MTCL2 PTOV1 GPC1 IGLON5 ADGRL1 BTBD2 APLP2 SLC34A3 STRN4 FBRS CAMSAP3 PRR12 NDOR1 GSK3A PLCG1
KLHL17 CHERP CROCC KMT2D RP11-1212A22.1 USP11 TSC2 TBC1D9B SEC16A NFIX SHC2 MRC2 TYK2 ANKRD52 CCAR2 PHF1 AC138969.4 EVI5L LMTK3 MINK1 TNRC18 PKN1 ISY1-RAB43 PLPPR2 MIB2
AP2M1 GAK MAST1 PILRB PRR36 LRRC4B SULF2 NEURL4 U2AF2 ABCA3 MAPK8IP3 PTPRS HIP1R LAMA5 ATP6AP1 MT-CO1 HNRNPL FKBP8 SRCAP DCHS1 KMT2B SRRM2 SMG5 DCAF8 RP11-206L10.2
MT-ND4 ADGRB2 ZYX LASP1 TAOK2 PACS2 CELSR3 USP20 ARHGAP39 EFEMP2 MAP4 DAB2IP TNK2 SUGP2 CTIF PEA15 TELO2 CUL9 PKD1 ARHGEF2 ARSA FURIN KIFC2 ITGA7 GBF1
RGS11 ARHGEF17 GTF2IP4 MT-ATP8 USP5 CLPTM1 CNTFR TRIM28 MZF1 C15orf62 MAGED4 CTSD SAMD14 NSMF OBSCN NPLOC4 DTX3 PIP5K1C KLC2 HDAC5 PPAN-P2RY11 INTS3 CARMIL3 IFT140 ULK1
MAPKBP1 CDH24 SLC22A17 EVL CLIP3 MAPK15 HERC2P2 MLF2 ABCA7 PDZD4 HID1 WASH7P GIT1 SFXN3 DPP7 LDB1 SUN2 NDST1 MATCAP1 RIPOR1 GRK2 RXRB ZSCAN18 ADAM15 EIF4G2
MNMIP1 SPPL2B ABCB8 MLC1 MAST2 PRKACA AP2B1 NYAP1 KSR1 ZNF865 MAT2A EPHX1 SCAP AKAP8L CUL7 CTNND1 DENND4B MAP3K10 FXYD6 BRSK1 XAB2 MAPT FADS2 CAPNS1 C14orf132
